Organism: Arabidopsis thaliana
Source: Gene Ontology annotations
Aspect: molecular function
Evidence codes: IBA biological aspect of ancestor; IDA direct assay; IEA electronic annotation

Genes annotated directly (1):
- PIP5K1 (phosphatidylinositol-4-phosphate 5-kinase 1): enables, IDA PMID:11672432; IDA PMID:20427464; IEA

Genes annotated directly: enables, IEA (14):
AT1G10900, AT1G60890, FAB1A, FAB1B, FAB1C, FAB1D, PIP5K2, PIP5K3, PIP5K4, PIP5K5, PIP5K6, PIP5K9, PIPK10, PIPK11

Genes annotated directly: enables, IBA (8):
AT1G13640, AT1G26270, AT1G64460, AT3G56600, AT5G24240, PI4K GAMMA 1, PI4K GAMMA 4, PI4K GAMMA 7

Further genes annotated to more specific terms (9):
- AT3G43950
- TOR (target of rapamycin)
- AT1G27535
- PI-4KBETA1
- ATM (Serine/Threonine-kinase ATM-like protein)
- ATPI4K ALPHA
- VPS34 (vacuolar protein sorting 34)
- AT1G51040
- PI-4KBETA2

GO term: phosphatidylinositol kinase activity
Catalysis of the reaction: ATP + a phosphatidylinositol = ADP + a phosphatidylinositol phosphate.
Identifier: GO:0052742
Synonyms: 1-phosphatidylinositol kinase activity
Parent terms: is a lipid kinase activity; is a phosphotransferase activity, alcohol group as acceptor
Child terms with annotated genes: 1-phosphatidylinositol-3-phosphate 5-kinase activity (6); 1-phosphatidylinositol 4-kinase activity (14); 1-phosphatidylinositol-3-kinase activity (2); 1-phosphatidylinositol-4-phosphate 5-kinase activity (11)
